# TOSYLPHENYLALANYL CHLOROMETHYL KETONE

Organism: Homo sapiens
Source: DSigDB
Evidence: text mining of abstracts

Genes named with it (4):
- CTRL (chymotrypsin like): PMID 23961192, 23303700, 22499434, 21717321, 21071214, 22954419
- F9 (coagulation factor IX): PMID 23961192, 23303700, 22499434, 21717321, 22750468, 21867440
- PRSS3 (serine protease 3): PMID 19913054, 23303700, 23790871, 18954392, 21867440, 22954419
- TNF (tumor necrosis factor): PMID 21749603, 20388085, 20082310, 20082310, 24090154
